maintenance of mitotic sister chromatid cohesion
Rattus norvegicus, Gene Ontology annotations

The process in which the association between sister chromatids of a replicated chromosome is maintained as chromosomes condense, attach to the spindle in a bipolar orientation, and congress to the metaphase plate during a mitotic cell cycle.

Identifier: GO:0034088
Parent terms: is a maintenance of sister chromatid cohesion; part of mitotic sister chromatid cohesion
Aspect: biological process
Evidence codes: IBA biological aspect of ancestor; IEA electronic annotation; ISO sequence orthology

Genes annotated directly (4):
- Dscc1 (DNA replication and sister chromatid cohesion 1): involved in, ISO
- Mau2 (MAU2 sister chromatid cohesion factor): involved in, IBA; IEA; ISO
- Nipbl (NIPBL, cohesin loading factor): involved in, IEA; ISO
- Rb1 (RB transcriptional corepressor 1): involved in, IEA; ISO
